Organism: Homo sapiens
Source: Harmonizome dataset Reactome Pathways
Set type: pathway
Association: protein-pathway associations from curated pathways
Measurement: association by literature curation

Genes (26):
GTF2H3 ERCC2 CCNH POLR2G POLR2J GTF2H1 ERCC3 CDK7 RNGTT GTF2F2 SUPT5H RNMT MNAT1 POLR2K POLR2D POLR2A POLR2E GTF2F1 POLR2I POLR2L POLR2H GTF2H2 POLR2F POLR2C GTF2H4
POLR2B

Gene list: RNA Pol II CTD phosphorylation and interaction with CE
Link: http://www.reactome.org/PathwayBrowser/#/R-HSA-77075
